Disease: neurodevelopmental disorder with cardiomyopathy, spasticity, and brain abnormalities
Species: Rattus norvegicus
Database: Alliance of Genome Resources disease annotations
Description: An mitochondrial metabolism disease characterized by global neurodevelopmental delay, severely impaired intellectual development, poor overall growth, spasticity of the lower limbs resulting in gait difficulties, and progressive hypertrophic cardiomyopathy or cardiac developmental anomalies that has material basis in homozygous or compound heterozygous mutation in the SHMT2 gene on chromosome 12q13.3.
Identifier: DOID:0070543
Synonyms: NEDCASB; SHMT2-RELATED CONDITION
Parent terms: is a cardiomyopathy; is a autosomal recessive disease; is a mitochondrial metabolism disease; is a Neurodevelopmental Disorders; is a Muscle Spasticity; is a amino acid metabolic disorder
Evidence codes: IEA electronic annotation

Associated genes (1):
- Shmt2 (serine hydroxymethyltransferase 2): implicated via orthology, IEA based on SHMT2 (Hsa)
